Relations of Homo sapiens OR4N5 in curated interaction databases, through Pathway Commons

OR4N5 interacts with PDIA4 (IntAct/BioGRID) [PMID 30021884].